Organism: Homo sapiens
Source: Probes & Drugs

Targets (13):
- CDK3 (cyclin dependent kinase 3): biochemical pActivity 8.0
- CCND3 (cyclin D3): biochemical pActivity 6.46
- CDK5R1 (cyclin dependent kinase 5 regulatory subunit 1): biochemical pActivity 7.85
- CCNT1 (cyclin T1): biochemical pActivity 7.21
- CDK1 (cyclin dependent kinase 1): biochemical pActivity 7.48
- CCNA2 (cyclin A2): biochemical pActivity 8.6
- CDK6 (cyclin dependent kinase 6): biochemical pActivity 6.46
- CDK2 (cyclin dependent kinase 2): inhibitor; biochemical pActivity 8.91; cellular pActivity 7.9
- CCND1 (cyclin D1): biochemical pActivity 6.89
- CDK5 (cyclin dependent kinase 5): biochemical pActivity 7.77
- CCNE1 (cyclin E1): biochemical pActivity 9.25
- CDK9 (cyclin dependent kinase 9): biochemical pActivity 7.21
- CDK4 (cyclin dependent kinase 4): biochemical pActivity 6.89

Compound: INX-315
